# nervous system development

Organism: Homo sapiens
Source: Harmonizome dataset GO Biological Process Annotations 2023
Set type: biological process
Association: gene-biological process associations from curated gene annotations
Measurement: association by literature curation

The process whose specific outcome is the progression of nervous tissue over time, from its formation to its mature state. (Gene Ontology, GO_0007399)

Genes (434):
SCN8A, ATXN10, ERCC6, SOX11, SERPINI1, ZNF358, LY6H, NAIP, SHANK2, APLP2, SOX8, ARNT2, TAGLN3, DRD1, SOX3, MAL, GRIK1, FZD9, BDNF, NLGN2, ST8SIA4, ZIC5, GFRA2, CYP46A1, MDGA1,
BTBD2, COX7B, HES5, SIAH1, TMOD2, PHOX2B, LIG4, B3GNT5, VAX1, FN1, DCTN1, DBNL, BTBD1, MBD5, GDF11, PAFAH1B3, SH3GL1, SOX14, MDGA2, ITM2B, MARK4, LPAR1, SZT2, RBFOX2, LGI1,
SDK2, UNC119, BPNT1, FLRT3, ZIC2, DRD2, DCHS1, SCRG1, ADORA1, CNTN4, PCSK9, LDB1, IGSF8, APEX1, PSPN, CSPG5, DPYSL5, DYRK1A, SMO, FGF2, FEZ1, EMX2, PRDM12, MBNL1, DHX30,
ACVR1C, RPS6KA6, S100B, CNTFR, GFRA4, PCDHB16, ZIC4, NRXN1, WNT2, RBFOX1, MST1R, JAG1, GLIS2, GDNF, SEMA4F, PPT1, VLDLR, DCLK1, POU4F1, ACVR1B, IL1RAPL2, MELTF, RBM45, IL3, DLX5,
CDK5, RITA1, ACTL6A, CHRM2, ADGRA2, POFUT3, P2RX5, GSX1, DNM3, NRG1, PLXND1, MAB21L2, HDAC4, FGF13, RELN, FGF14, APC2, PPP1R17, PCDHB3, ANKLE2, NRGN, PKD1, PTS, TENM1, NEUROG3,
DACT1, DCX, ASIC2, SPINK5, RPS6KA3, ERBB4, NR2C2, LHX1, GFRA1, ECT2, GBA2, RAPGEF5, PRKN, MBL2, TRPC5, ERBB3, BTBD6, PAX6, ARTN, WDPCP, SRRM4, ADGRG6, ADGRL3, EGFR, FEZ2,
SOX10, EPHB2, SOX4, NDUFV2, APAF1, TRAK1, FARP1, APC, PCDHB10, ALDH1A2, ADGRB1, VEGFA, NCKAP1, ERBB2, LSAMP, KCNQ2, HES1, NTF3, TPP1, ATOH1, KAT8, HOXB2, GPM6B, POU6F2, CXCL1,
MYLIP, CDON, SLITRK6, FGF19, SDCBP2, PCDHB13, NPAS2, NR2E1, MAMDC2, GSTP1, GFRA3, PROX1, RAPGEFL1, SCN2A, OLFM1, ROBO2, CDH2, MEF2C, GSS, NEUROG1, BTBD3, ALDH5A1, NPAS1, DVL1, ATXN1,
MSI2, PPP2R5D, GFRAL, SEMA6A, NEUROD1, CHRM1, TYRO3, EPHB1, THOC6, GUSBP3, EFNB3, CXCR4, ESS2, CYP26C1, SNTG2, SHANK3, GSN, NHLH1, HPCAL4, GJB1, FZD5, PCDHB11, EVL, CELSR1, SOX6,
MAP1S, MET, NLGN1, NRSN2, DAGLB, ACTL6B, NAV3, SPOCK1, MARCKS, NBL1, MESP1, SDHA, PCDHB2, FAT4, NUMBL, SHOX2, NELL1, NF1, WWP1, RBFOX3, NRCAM, AXL, LINC01587, TIMM8A, MARCKSL1,
SPG7, ADAM23, NLGN3, SHH, PTEN, ADGRV1, FGF5, NRSN1, AHI1, PCDHB6, ZDHHC2, PLPPR1, NFASC, ZEB2, UTP11, POU3F3, ADGRB2, PCDHB14, C3orf70, ELP3, SERF1A, BTD, CNTN6, STAT3, NHLH2,
CLN5, TGFB1, NEUROD2, CLN8, CHRNA3, VAX2, ENC1, STIL, PRPS1, MERTK, KALRN, NEURL1, MDK, EIF2B2, SMPD1, GRHL2, ZMYND8, ROGDI, APBA1, NOTCH2, PCDHB9, POU3F2, ADORA2A, NAGLU, NINJ2,
DPYSL4, DLX6, VPS13B, JARID2, FGF12, WNT8B, EFNA5, ZIC1, NINJ1, CRMP1, CHD7, EP300, MSI1, GLRB, DNER, BRINP2, CHAC1, KIRREL3, TRAK2, NPTX1, EMX1, CDK5RAP2, FABP7, GMFB, PMP22,
NES, GPM6A, DPF2, ZNF76, OPHN1, PCDHB4, SDK1, PCDH1, NDUFS2, APP, DSCAM, BOC, CHRM3, NMUR2, EGR2, RYK, CHST8, FGF17, SPTBN1, ADNP2, MOBP, CHERP, NRTN, CBLN1, NTN5,
SEMA5A, PROP1, L1CAM, ALDH3A2, NHEJ1, INHBA, TGFBR1, BRINP3, ZBTB16, SH3GL2, TRIM71, DSCAML1, DOC2A, LIMK1, FUZ, INTU, NOTO, PAX8, MYT1L, JRKL, CAPG, MNX1, LDB2, APLP1, SPOCK2,
SLITRK1, GBX2, ARHGAP26, ST8SIA2, UNC119B, NRXN2, TMEM223, NAV2, IGF2BP2, PTN, SEMA6B, PTPRZ1, ATN1, FBXL17, LRCH4, APBA2, TRIM3, EDNRB, SH3GL3, ACHE, CABLES1, DMBX1, DPF1, NOG, PKD2,
ZIC3, SLC25A16, MTR, ZC4H2, STMN3, MOG, FKTN, SLC2A1, UGT8, ASCL1, ADAM22, CER1, ROBO1, IGF2BP1, PCDHB5, SHC3, RNF103, IGF2BP3, NAV1, FGF11, ATXN3, VXN, ADGRF1, PDGFC, CRIM1,
NDP, IRF2BPL, ECRG4, SCIN, CDH1, WDR62, KLK6, RAB29, DLG4

Link: http://amigo.geneontology.org/amigo/term/GO_0007399
